SW1783 CENTRAL NERVOUS SYSTEM
Homo sapiens, Enrichr library Cancer Cell Line Encyclopedia

Set type: genes highly expressed in a cancer cell line relative to other lines
Resource: https://portals.broadinstitute.org/ccle/home

Genes (58):
POLR2B, SP8, GLIS1, FGG, CEP135, DMRTA2, CHIC2, IL33R, MYPN, SRD5A3, LOC100134259, HTR2A, LINC01551, DYNLT5, NDP, CLOCK, EFHC2, CCDC102B, RCAN2, CHI3L1, KLHL4, DIO2, LOC100507466, RASD2, SPINK6,
LINC00327, TMEM165, DSEL, DIRAS3, FGF7, ADAM12, AASDH, ANXA10, PPAT, GRIA3, HOPX, CSMD2, NDST3, TSHZ2, SFRP2, ROM1, ARL9, LRRC17, CA9, NOA1, ZPLD1, CYP26B1, ZNF385D, SPINK13, PDCL2,
EXOC1, PAICS, ODAD2, C11orf40, LOC100652838, SRP72, ATP6V1G3, SERPINB4
